Invasive meningococcal disease
Homo sapiens, DisGeNET, all sources

UMLS: C3873491
Class: Disease or Syndrome

Score below 0.1, mostly text-mined (9):
- ST11 (suppression of tumorigenicity 11 (pancreas))
- CFH (complement factor H)
- MBL2 (mannose binding lectin 2)
- TLR4 (toll like receptor 4)
- IL6 (interleukin 6)
- C5AR1 (complement C5a receptor 1)
- CD14 (CD14 molecule)
- CXCL8 (C-X-C motif chemokine ligand 8)
- IL10 (interleukin 10)
